Organism: Homo sapiens
Source: Harmonizome dataset Pathway Commons Protein-Protein Interactions
Set type: interacting protein
Association: protein-protein associations from low-throughput or high-throughput protein-protein interaction data
Measurement: association by data aggregation

Genes (13):
AP1B1, AP1G1, AP1G2, AP1M1, AP1S1, CLTA, CLTC, DNAJC6, EGFR, ELAVL1, GGA3, HSPA8, UBC

Gene list: AP1S2
adaptor-related protein complex 1, sigma 2 subunit. Adaptor protein complex 1 is found at the cytoplasmic face of coated vesicles located at the Golgi complex, where it mediates both the recruitment of clathrin to the membrane and the recognition of sorting signals within the cytosolic tails of transmembrane receptors. This complex is a heterotetramer composed of two large, one medium, and one small adaptin subunit. The protein encoded by this gene serves as the small subunit of this complex and is a member of the adaptin protein family. Transcript variants encoding different isoforms have been found for this gene. [provided by RefSeq, Jan 2013] (NCBI Entrez Gene Database, 8905)
Link: http://www.ncbi.nlm.nih.gov/gene/8905
